Organism: Drosophila melanogaster
Source: TransmiR v3, ChIP-seq

Level 1: binding at a predicted promoter (1):
dme-mir-10404

Transcription factor: SuUR (Suppressor of Under-Replication)
